Organism: Mus musculus
Source: miEAA, MNDR mature

microRNAs (1):
mmu-miR-21a-5p

microRNA set: glomerulonephritis
